Phenotype: Narrow iliac wing
Species: Homo sapiens
Database: Human Phenotype Ontology gene annotations
Description: Decreased width of the wing (or ala) of the ilium (which is the large expanded portion which bounds the greater pelvis laterally).
Identifier: HP:0002868
Synonyms: Narrow iliac wings
Parent terms: is a Abnormal iliac wing morphology

Genes with this phenotype in their diseases (11):
- CCN2 (cellular communication network factor 2): spondyloepimetaphyseal dysplasia, Li-Shao-Li type (OMIM:621099, 1/1)
- ZBTB20 (zinc finger and BTB domain containing 20): Primrose syndrome (OMIM:259050); Intellectual disability-cataracts-calcified pinnae-myopathy syndrome (ORPHA:3042, frequent)
- EIF2AK3 (eukaryotic translation initiation factor 2 alpha kinase 3): Wolcott-Rallison syndrome (OMIM:226980)
- CTSK (cathepsin K): pycnodysostosis (OMIM:265800)
- PEX5 (peroxisomal biogenesis factor 5): rhizomelic chondrodysplasia punctata type 5 (OMIM:616716, 1/4)
- SEC23A (SEC23 homolog A, COPII component): craniolenticulosutural dysplasia (OMIM:607812, 4/4)
- NANS (N-acetylneuraminate synthase): spondyloepimetaphyseal dysplasia, Genevieve type (OMIM:610442)
- COL2A1 (collagen type II alpha 1 chain): spondyloepiphyseal dysplasia with metatarsal shortening (OMIM:609162)
- RPS6KA3 (ribosomal protein S6 kinase A3): Coffin-Lowry syndrome (OMIM:303600); Coffin-Lowry syndrome (ORPHA:192, frequent)
- SEC24D (SEC24 homolog D, COPII component): Cole-Carpenter syndrome 2 (OMIM:616294, 1/1)
- SOX9 (SRY-box transcription factor 9): campomelic dysplasia (OMIM:114290, 1/5)
